Organism: Homo sapiens
Source: Enrichr library lncHUB lncRNA Co-Expression
Set type: genes whose expression correlates most with the named gene across public RNA-seq samples
Resource: https://amp.pharm.mssm.edu/lnchub/

Genes (100):
- ALMS1 (ALMS1 centrosome and basal body associated protein)
- ANKAR (ankyrin and armadillo repeat containing)
- ANKRD36 (ankyrin repeat domain 36)
- ANKRD36B (ankyrin repeat domain 36B)
- ANKRD36C (ankyrin repeat domain 36C)
- ANKRD46 (ankyrin repeat domain 46)
- ANKRD61 (ankyrin repeat domain 61)
- APOO (apolipoprotein O)
- ARHGAP21 (Rho GTPase activating protein 21)
- ASB18 (ankyrin repeat and SOCS box containing 18)
- ATAD2B (ATPase family AAA domain containing 2B)
- BRAF (B-Raf proto-oncogene, serine/threonine kinase)
- BRWD1 (bromodomain and WD repeat domain containing 1)
- C20orf144 (chromosome 20 open reading frame 144)
- CATSPERT (catsper channel auxiliary subunit tau)
- CCDC150 (coiled-coil domain containing 150)
- CCDC7 (coiled-coil domain containing 7)
- CCSER1 (coiled-coil serine rich protein 1)
- CPLANE1 (ciliogenesis and planar polarity effector complex subunit 1)
- DIP2C-AS1 (DIP2C antisense RNA 1)
- DNAH14 (dynein axonemal heavy chain 14)
- DOCK7 (dedicator of cytokinesis 7)
- FAM186A (family with sequence similarity 186 member A)
- FANCB (FA complementation group B)
- FDCSP (follicular dendritic cell secreted protein)
- GDAP2 (ganglioside induced differentiation associated protein 2)
- GJA9 (gap junction protein alpha 9)
- GLS (glutaminase)
- GPR82 (G protein-coupled receptor 82)
- H4C16 (H4 histone 16)
- HERC4 (HECT and RLD domain containing E3 ubiquitin protein ligase 4)
- IFNA21 (interferon alpha 21)
- KDM7A (lysine demethylase 7A)
- KMT2C (lysine methyltransferase 2C)
- LARP4 (La ribonucleoprotein 4)
- LARP4B (La ribonucleoprotein 4B)
- LRRC69 (leucine rich repeat containing 69)
- LRTM3 (leucine rich repeat transmembrane protein 3)
- MAP3K2 (mitogen-activated protein kinase kinase kinase 2)
- MBD5 (methyl-CpG binding domain protein 5)
- MMP27 (matrix metallopeptidase 27)
- MYSM1 (Myb like, SWIRM and MPN domains 1)
- NEBL (nebulette)
- NIPBL (NIPBL cohesin loading factor)
- NOTCH2NLA (notch 2 N-terminal like A)
- OCLM
- OTULIN (OTU deubiquitinase with linear linkage specificity)
- PAPOLB (poly(A) polymerase beta)
- PDK1 (pyruvate dehydrogenase kinase 1)
- PHF20L1 (PHD finger protein 20 like 1)
- POU5F2 (POU domain class 5, transcription factor 2)
- PUS10 (pseudouridine synthase 10)
- PUS7L (pseudouridine synthase 7 like)
- RANBP17 (RAN binding protein 17)
- RBM12B (RNA binding motif protein 12B)
- RIF1 (replication timing regulatory factor 1)
- RSKR (ribosomal protein S6 kinase related)
- SFT2D2 (SFT2 domain containing 2)
- SKIL (SKI like proto-oncogene)
- SLC9C1 (solute carrier family 9 member C1)
- SPAM1 (sperm adhesion molecule 1)
- SPATA31G1 (SPATA31 subfamily G member 1)
- SPDYE1 (speedy/RINGO cell cycle regulator family member E1)
- SPDYE16 (speedy/RINGO cell cycle regulator family member E16)
- SPDYE5 (speedy/RINGO cell cycle regulator family member E5)
- SPMIP2 (sperm microtubule inner protein 2)
- TAS2R13 (taste 2 receptor member 13)
- TAS2R19 (taste 2 receptor member 19)
- TAS2R20 (taste 2 receptor member 20)
- TAS2R30 (taste 2 receptor member 30)
- TAS2R31 (taste 2 receptor member 31)
- TAS2R39 (taste 2 receptor member 39)
- TAS2R43 (taste 2 receptor member 43)
- TAS2R50 (taste 2 receptor member 50)
- TASOR2 (transcription activation suppressor family member 2)
- TMEM95 (transmembrane protein 95)
- TRDMT1 (tRNA aspartic acid methyltransferase 1)
- TYW5 (tRNA-yW synthesizing protein 5)
- UBN2 (ubinuclein 2)
- WDPCP (WD repeat containing planar cell polarity effector)
- WDR74 (WD repeat domain 74)
- ZNF107 (zinc finger protein 107)
- ZNF124 (zinc finger protein 124)
- ZNF264 (zinc finger protein 264)
- ZNF283 (zinc finger protein 283)
- ZNF33A (zinc finger protein 33A)
- ZNF37A (zinc finger protein 37A)
- ZNF417 (zinc finger protein 417)
- ZNF460 (zinc finger protein 460)
- ZNF519 (zinc finger protein 519)
- ZNF546 (zinc finger protein 546)
- ZNF551 (zinc finger protein 551)
- ZNF695 (zinc finger protein 695)
- ZNF732 (zinc finger protein 732)
- ZNF736 (zinc finger protein 736)
- ZNF780B (zinc finger protein 780B)
- ZNF790 (zinc finger protein 790)
- ZNF805 (zinc finger protein 805)
- ZNF808 (zinc finger protein 808)
- ZNF841 (zinc finger protein 841)

Gene set: LINC02039
